Curated Gene Ontology annotations of one organism (part 2 of 2)
Evidence codes: EXP inferred from experiment; ISS sequence or structural similarity

energy homeostasis (biological process, GO:0097009)
- FLCN: involved in, ISS
- FOXO1: involved in, ISS PMID:22510882
- PPARGC1A: involved in, ISS

entrainment of circadian clock (biological process, GO:0009649)
- GNA11: involved in, ISS (occurs in pinealocyte)
- CHRM1: involved in, ISS (occurs in pinealocyte)

epithelial cell differentiation (biological process, GO:0030855)
- TGFB2: acts upstream of, ISS

epithelial to mesenchymal transition (biological process, GO:0001837)
- TGFB2: involved in, ISS

ether lipid metabolic process (biological process, GO:0046485)
- LIPE: involved in, ISS

execution phase of apoptosis (biological process, GO:0097194)
- CASP8: involved in, ISS

extracellular matrix assembly (biological process, GO:0085029)
- TGFB1: involved in, ISS

extracellular matrix organization (biological process, GO:0030198)
- IBSP: involved in, ISS

extrinsic apoptotic signaling pathway (biological process, GO:0097191)
- TGFB2: involved in, ISS
- TGFB1: involved in, ISS

eye development (biological process, GO:0001654)
- TGFB2: involved in, ISS

face morphogenesis (biological process, GO:0060325)
- TGFB3: involved in, ISS

fasciculation of sensory neuron axon (biological process, GO:0097155)
- MEGF8: involved in, ISS (occurs in ophthalmic vein)

fat cell differentiation (biological process, GO:0045444)
- FOXO1: involved in, ISS PMID:22510882

glial cell migration (biological process, GO:0008347)
- TGFB2: involved in, ISS

hair follicle development (biological process, GO:0001942)
- TGFB2: involved in, ISS

heart development (biological process, GO:0007507)
- TGFBR1: involved in, ISS
- TGFB2: involved in, ISS

heart morphogenesis (biological process, GO:0003007)
- TGFB2: involved in, ISS

hematopoietic progenitor cell differentiation (biological process, GO:0002244)
- TGFB1: involved in, ISS

hemopoiesis (biological process, GO:0030097)
- FLCN: involved in, ISS

hyaluronan catabolic process (biological process, GO:0030214)
- TGFB1: involved in, ISS

immature B cell differentiation (biological process, GO:0002327)
- FNIP1: involved in, ISS

in utero embryonic development (biological process, GO:0001701)
- FLCN: involved in, ISS

inflammatory response to antigenic stimulus (biological process, GO:0002437)
- HMGB2: involved in, ISS

insulin receptor signaling pathway (biological process, GO:0008286)
- FOXO1: involved in, ISS

intracellular glucose homeostasis (biological process, GO:0001678)
- FOXO1: involved in, ISS PMID:22510882

intracellular signal transduction (biological process, GO:0035556)
- TGFBR1: involved in, ISS
- FLCN: involved in, ISS

intrinsic apoptotic signaling pathway in response to DNA damage (biological process, GO:0008630)
- FNIP2: involved in, ISS

left/right pattern formation (biological process, GO:0060972)
- MEGF8: involved in, ISS (happens during embryo development)

lipid catabolic process (biological process, GO:0016042)
- LIPE: involved in, ISS

long-chain fatty acid transport (biological process, GO:0015909)
- FABP4: involved in, ISS

lymph node development (biological process, GO:0048535)
- RIPK3: involved in, ISS

mRNA stabilization (biological process, GO:0048255)
- VIP (Glucagon / GIP / secretin / VIP family domain-containing protein): involved in, ISS

maintenance of epithelial cell apical/basal polarity (biological process, GO:0045199)
- CRB2: involved in, ISS (occurs in germinal neuroepithelium)

maintenance of protein localization in endoplasmic reticulum (biological process, GO:0035437)
- HSPA5: involved in, ISS

mesenchymal cell differentiation (biological process, GO:0048762)
- TGFBR1: involved in, ISS

mesenchyme migration (biological process, GO:0090131)
- ACTA2: involved in, ISS
- ACTG2: involved in, ISS
- ACTC1: involved in, ISS
- ACTA1: involved in, ISS

mesoderm formation (biological process, GO:0001707)
- CRB2: involved in, ISS

necroptotic process (biological process, GO:0070266)
- RIPK3: involved in, ISS

necroptotic signaling pathway (biological process, GO:0097527)
- TNF (Tumor necrosis factor): involved in, ISS

negative regulation of DNA-templated transcription (biological process, GO:0045892)
- TGFB1: involved in, ISS
- FOXO1: involved in, ISS PMID:22510882

negative regulation of ERK1 and ERK2 cascade (biological process, GO:0070373)
- FLCN: involved in, ISS

negative regulation of IRE1-mediated unfolded protein response (biological process, GO:1903895)
- HSPA5: involved in, ISS

negative regulation of Rho protein signal transduction (biological process, GO:0035024)
- FLCN: involved in, ISS

negative regulation of TOR signaling (biological process, GO:0032007)
- FNIP1: involved in, ISS
- FLCN: involved in, ISS

negative regulation of actin filament severing (biological process, GO:1903919)
- MYH9: involved in, ISS (has input UniProtKB:P13020)

negative regulation of action potential (biological process, GO:0045759)
- SUMO1: involved in, ISS

negative regulation of apoptotic process (biological process, GO:0043066)
- FOXO1: involved in, ISS

negative regulation of blood vessel endothelial cell migration (biological process, GO:0043537)
- TGFB1: involved in, ISS

negative regulation of cell cycle (biological process, GO:0045786)
- TGFB1: involved in, ISS

negative regulation of cell growth (biological process, GO:0030308)
- TGFB2: involved in, ISS
- TGFB1: involved in, ISS

negative regulation of cell population proliferation (biological process, GO:0008285)
- TGFB2: involved in, ISS
- TGFB3: involved in, ISS
- TGFB1: involved in, ISS

negative regulation of cell proliferation involved in kidney development (biological process, GO:1901723)
- FLCN: involved in, ISS

negative regulation of cell-cell adhesion mediated by cadherin (biological process, GO:2000048)
- TGFB1: involved in, ISS

negative regulation of epithelial cell proliferation (biological process, GO:0050680)
- TGFB2: involved in, ISS
- TGFB1: involved in, ISS

negative regulation of fat cell differentiation (biological process, GO:0045599)
- TGFB1: involved in, ISS
- FOXO1: involved in, ISS

negative regulation of gene expression (biological process, GO:0010629)
- HMGB2: involved in, ISS
- TGFB1: involved in, ISS

negative regulation of hyaluronan biosynthetic process (biological process, GO:1900126)
- TGFB1: involved in, ISS

negative regulation of insulin secretion (biological process, GO:0046676)
- FOXO1: involved in, ISS

negative regulation of macrophage cytokine production (biological process, GO:0010936)
- TGFB2: involved in, ISS
- TGFB3: involved in, ISS
- TGFB1: involved in, ISS

negative regulation of myoblast differentiation (biological process, GO:0045662)
- TGFB1: involved in, ISS

negative regulation of myoblast proliferation (biological process, GO:2000818)
- MSTN (Growth/differentiation factor 8): involved in, ISS

negative regulation of neuron apoptotic process (biological process, GO:0043524)
- PPARGC1A: involved in, ISS

negative regulation of phosphatidylinositol 3-kinase/protein kinase B signal transduction (biological process, GO:0051898)
- FLCN: involved in, ISS

negative regulation of protein-containing complex assembly (biological process, GO:0031333)
- HSPA5: involved in, ISS

negative regulation of satellite cell differentiation (biological process, GO:1902725)
- MSTN: involved in, ISS

negative regulation of skeletal muscle satellite cell proliferation (biological process, GO:1902723)
- MSTN: involved in, ISS

negative regulation of skeletal muscle tissue development (biological process, GO:0048642)
- TGFB1: involved in, ISS

negative regulation of transcription by RNA polymerase II (biological process, GO:0000122)
- FNIP1: involved in, ISS
- FLCN: involved in, ISS
- FNIP2: involved in, ISS

notochord formation (biological process, GO:0014028)
- CRB2: involved in, ISS

nucleosome assembly (biological process, GO:0006334)
- HMGB2: involved in, ISS

phagocytosis, engulfment (biological process, GO:0006911)
- GSN: involved in, ISS (has input collagen type I trimer)
- MYH9: involved in, ISS (has input collagen type I trimer)

phosphate-containing compound metabolic process (biological process, GO:0006796)
- TGFB1: involved in, ISS

phototransduction, visible light (biological process, GO:0007603)
- GNA11: involved in, ISS (occurs in pinealocyte)
- CHRM1: involved in, ISS (occurs in pinealocyte)

positive regulation of B cell apoptotic process (biological process, GO:0002904)
- FNIP1: involved in, ISS

positive regulation of BMP signaling pathway (biological process, GO:0030513)
- CRB2: involved in, ISS (has input UniProtKB:P21275)

positive regulation of DNA-templated transcription (biological process, GO:0045893)
- TGFBR1: involved in, ISS
- TGFB3: involved in, ISS
- Q64F54: involved in, ISS
- FOXO1: involved in, ISS
- PPARGC1A: involved in, ISS

positive regulation of SMAD protein signal transduction (biological process, GO:0060391)
- TGFB2: involved in, ISS
- TGFB1: involved in, ISS

positive regulation of TOR signaling (biological process, GO:0032008)
- FLCN: involved in, ISS

positive regulation of TORC1 signaling (biological process, GO:1904263)
- FNIP2: involved in, ISS

positive regulation of adenosine receptor signaling pathway (biological process, GO:0060168)
- ACP3: involved in, ISS

positive regulation of apoptotic process (biological process, GO:0043065)
- FLCN: involved in, ISS
- FOXO1: involved in, ISS

positive regulation of autophagy (biological process, GO:0010508)
- FOXO1: involved in, ISS

positive regulation of axon extension involved in axon guidance (biological process, GO:0048842)
- MEGF8: involved in, ISS (occurs in trigeminal nerve; occurs in dorsal root ganglion; occurs in radial nerve; occurs in vagus nerve)

positive regulation of blood vessel endothelial cell migration (biological process, GO:0043536)
- TGFB1: involved in, ISS

positive regulation of cardioblast differentiation (biological process, GO:0051891)
- TGFB2: involved in, ISS

positive regulation of cartilage development (biological process, GO:0061036)
- BMPR2: involved in, ISS

positive regulation of cell adhesion (biological process, GO:0045785)
- TFE3: involved in, ISS

positive regulation of cell adhesion mediated by integrin (biological process, GO:0033630)
- TGFB2: involved in, ISS

positive regulation of cell migration (biological process, GO:0030335)
- HSPA5: involved in, ISS
- TGFB1: involved in, ISS

positive regulation of cell population proliferation (biological process, GO:0008284)
- TGFB2: involved in, ISS
- TGFB3: involved in, ISS
- TGFB1: involved in, ISS

positive regulation of chemotaxis (biological process, GO:0050921)
- TGFB1: involved in, ISS

positive regulation of collagen biosynthetic process (biological process, GO:0032967)
- TGFB3: involved in, ISS
- TGFB1: involved in, ISS

positive regulation of endothelial cell proliferation (biological process, GO:0001938)
- TGFBR1: involved in, ISS

positive regulation of epidermal growth factor receptor signaling pathway (biological process, GO:0045742)
- TGFB1: acts upstream of, ISS

positive regulation of epithelial cell migration (biological process, GO:0010634)
- TGFB2: involved in, ISS

positive regulation of epithelial to mesenchymal transition (biological process, GO:0010718)
- TGFB2: involved in, ISS
- TGFB3: involved in, ISS
- TGFB1: involved in, ISS
- CRB2: involved in, ISS (occurs in primitive streak)

positive regulation of fibroblast migration (biological process, GO:0010763)
- TGFB1: involved in, ISS

positive regulation of gene expression (biological process, GO:0010628)
- TGFBR1: involved in, ISS
- ACTA2: involved in, ISS (has input UniProtKB:E1C3A6)
- ACTG2: involved in, ISS (has input UniProtKB:E1C3A6)
- HMGB2: involved in, ISS
- ACTC1: involved in, ISS (has input UniProtKB:E1C3A6)
- ACTA1: involved in, ISS (has input UniProtKB:E1C3A6)

positive regulation of gluconeogenesis (biological process, GO:0045722)
- FOXO1: involved in, ISS

positive regulation of heart contraction (biological process, GO:0045823)
- TGFB2: involved in, ISS

positive regulation of integrin biosynthetic process (biological process, GO:0045726)
- TGFB2: acts upstream of, ISS

positive regulation of interleukin-17 production (biological process, GO:0032740)
- TGFB1: involved in, ISS

positive regulation of isotype switching to IgA isotypes (biological process, GO:0048298)
- TGFB1: involved in, ISS

positive regulation of neuron apoptotic process (biological process, GO:0043525)
- TGFB2: involved in, ISS

positive regulation of phosphatidylinositol 3-kinase/protein kinase B signal transduction (biological process, GO:0051897)
- TGFB2: involved in, ISS

positive regulation of protein catabolic process (biological process, GO:0045732)
- FOXO1: involved in, ISS

positive regulation of protein import into nucleus (biological process, GO:0042307)
- TGFB1: involved in, ISS

positive regulation of protein metabolic process (biological process, GO:0051247)
- TGFB1: involved in, ISS

positive regulation of protein processing in phagocytic vesicle (biological process, GO:1903923)
- GSN: involved in, ISS (has input collagen type I trimer)
- MYH9: involved in, ISS (has input collagen type I trimer)

positive regulation of protein secretion (biological process, GO:0050714)
- TGFB2: involved in, ISS

positive regulation of protein-containing complex assembly (biological process, GO:0031334)
- TGFB1: involved in, ISS

positive regulation of smooth muscle cell apoptotic process (biological process, GO:0034393)
- FOXO1: involved in, ISS

positive regulation of stress-activated MAPK cascade (biological process, GO:0032874)
- TGFB2: involved in, ISS

positive regulation of superoxide anion generation (biological process, GO:0032930)
- TGFB1: involved in, ISS

positive regulation of timing of catagen (biological process, GO:0051795)
- TGFB2: involved in, ISS

positive regulation of transcription by RNA polymerase II (biological process, GO:0045944)
- TFE3: involved in, ISS
- TGFB1: involved in, ISS
- FOXO1: involved in, ISS
- PPARGC1A: involved in, ISS

positive regulation of transforming growth factor beta receptor signaling pathway (biological process, GO:0030511)
- FLCN: involved in, ISS

post-translational protein targeting to membrane, translocation (biological process, GO:0031204)
- HSPA5: involved in, ISS

prolactin secretion (biological process, GO:0070459)
- VIP: involved in, ISS

protein acetylation (biological process, GO:0006473)
- FOXO1: involved in, ISS PMID:22510882

protein folding (biological process, GO:0006457)
- CRTAP: involved in, ISS
- PPIB: involved in, ISS

protein sumoylation (biological process, GO:0016925)
- SUMO1: involved in, ISS
- Sumo1 (Ubiquitin-like domain-containing protein): involved in, ISS

proteoglycan biosynthetic process (biological process, GO:0030166)
- BMPR2: involved in, ISS

proton motive force-driven ATP synthesis (biological process, GO:0015986)
- MT-ATP6: involved in, ISS

proton transmembrane transport (biological process, GO:1902600)
- MT-ATP6: involved in, ISS

receptor catabolic process (biological process, GO:0032801)
- TGFB1: involved in, ISS

regulation of CD8-positive, alpha-beta cytotoxic T cell extravasation (biological process, GO:2000452)
- RIPK3: involved in, ISS

regulation of T cell mediated cytotoxicity (biological process, GO:0001914)
- RIPK3: involved in, ISS

regulation of TOR signaling (biological process, GO:0032006)
- FLCN: involved in, ISS

regulation of activated T cell proliferation (biological process, GO:0046006)
- RIPK3: involved in, ISS

regulation of activation-induced cell death of T cells (biological process, GO:0070235)
- RIPK3: involved in, ISS

regulation of adaptive immune response (biological process, GO:0002819)
- RIPK3: involved in, ISS

regulation of cell population proliferation (biological process, GO:0042127)
- TGFB2: involved in, ISS

regulation of epithelial to mesenchymal transition (biological process, GO:0010717)
- TGFBR1: involved in, ISS

regulation of fatty acid biosynthetic process (biological process, GO:0042304)
- PDK4: involved in, ISS

regulation of gene expression (biological process, GO:0010468)
- TGFBR1: involved in, ISS
- MEGF8: involved in, ISS (results in morphogenesis of ophthalmic nerve)

regulation of neurogenesis (biological process, GO:0050767)
- HMGB2: involved in, ISS

regulation of pro-B cell differentiation (biological process, GO:2000973)
- FNIP1: involved in, ISS
- FLCN: involved in, ISS

regulation of pyruvate decarboxylation to acetyl-CoA (biological process, GO:0010510)
- PDK4: involved in, ISS

regulation of sensory perception of pain (biological process, GO:0051930)
- ACP3: involved in, ISS (part of detection of temperature stimulus involved in sensory perception of pain)

regulation of stem cell proliferation (biological process, GO:0072091)
- HMGB2: involved in, ISS

regulation of thalamus size (biological process, GO:0090067)
- SLC6A4 (Transporter): involved in, ISS

regulation of transcription initiation by RNA polymerase II (biological process, GO:0060260)
- FOXO1: involved in, ISS

regulation of transforming growth factor beta2 production (biological process, GO:0032909)
- TGFB2: involved in, ISS

regulation of type II interferon production (biological process, GO:0032649)
- RIPK3: involved in, ISS

respiratory electron transport chain (biological process, GO:0022904)
- PPARGC1A: involved in, ISS

response to antibiotic (biological process, GO:0046677)
- I3M249: involved in, ISS
- Hsp90aa1: involved in, ISS
- LOC101975245: involved in, ISS

response to cholesterol (biological process, GO:0070723)
- TGFB1: involved in, ISS

response to cold (biological process, GO:0009409)
- I3M249: involved in, ISS
- Hsp90aa1: involved in, ISS
- LOC101975245: involved in, ISS

response to estradiol (biological process, GO:0032355)
- TGFB1: involved in, ISS

response to external biotic stimulus (biological process, GO:0043207)
- LOC101967926: involved in, ISS

response to fatty acid (biological process, GO:0070542)
- FOXO1: involved in, ISS

response to food (biological process, GO:0032094)
- LOC101967926: involved in, ISS

response to glucose (biological process, GO:0009749)
- LPL: involved in, ISS

response to growth hormone (biological process, GO:0060416)
- IGFBP5 (Insulin-like growth factor-binding protein 5): involved in, ISS
- AKT1 (non-specific serine/threonine protein kinase): involved in, ISS

response to heat (biological process, GO:0009408)
- CKM: involved in, ISS
- I3M249: involved in, ISS
- Hsp90aa1: involved in, ISS
- LOC101975245: involved in, ISS

response to hypoxia (biological process, GO:0001666)
- TGFB3: involved in, ISS
- Q64F54: involved in, ISS

response to insulin (biological process, GO:0032868)
- IGFBP2: involved in, ISS

response to insulin-like growth factor stimulus (biological process, GO:1990418)
- AKT1: involved in, ISS

response to light stimulus (biological process, GO:0009416)
- GNAT1: involved in, ISS (part of pinealocyte; part of pineal body)

response to lipopolysaccharide (biological process, GO:0032496)
- HMGB2: involved in, ISS

response to mechanical stimulus (biological process, GO:0009612)
- LOC101967926: involved in, ISS

response to muscle activity (biological process, GO:0014850)
- PPARGC1A: involved in, ISS

response to progesterone (biological process, GO:0032570)
- TGFB2: involved in, ISS
- TGFB3: involved in, ISS
- TGFB1: involved in, ISS

response to wounding (biological process, GO:0009611)
- TGFB2: involved in, ISS
- TGFB1: involved in, ISS

roof of mouth development (biological process, GO:0060021)
- SUMO1: involved in, ISS

salivary gland morphogenesis (biological process, GO:0007435)
- TGFB2: involved in, ISS
- TGFB3: involved in, ISS
- TGFB1: involved in, ISS

sarcomere organization (biological process, GO:0045214)
- ACTN1: involved in, ISS (occurs in skeletal muscle myoblast)

signal transduction (biological process, GO:0007165)
- TGFB2: involved in, ISS

signaling (biological process, GO:0023052)
- TGFB2: involved in, ISS

skeletal muscle fiber development (biological process, GO:0048741)
- ACTN1: involved in, ISS (occurs in skeletal muscle myoblast)

skeletal muscle satellite cell migration (biological process, GO:1902766)
- LOC101959358 (Ras homolog family member C): involved in, ISS
- Rhoc (Rho-related GTP-binding protein RhoC): involved in, ISS
- RHOA (Transforming protein RhoA): involved in, ISS

somitogenesis (biological process, GO:0001756)
- CRB2: involved in, ISS

spleen development (biological process, GO:0048536)
- RIPK3: involved in, ISS

temperature homeostasis (biological process, GO:0001659)
- FOXO1: involved in, ISS PMID:22510882

termination of RNA polymerase I transcription (biological process, GO:0006363)
- LIPE: involved in, ISS PMID:9582279

thiamine metabolic process (biological process, GO:0006772)
- ACP3: involved in, ISS

thymus development (biological process, GO:0048538)
- RIPK3: involved in, ISS

transcription initiation at RNA polymerase I promoter (biological process, GO:0006361)
- LIPE: involved in, ISS PMID:9582279

transforming growth factor beta receptor signaling pathway (biological process, GO:0007179)
- TGFBR1: involved in, ISS
- TGFB2: involved in, ISS
- TGFB3: involved in, ISS
- TGFB1: involved in, ISS

wound healing, spreading of cells (biological process, GO:0044319)
- LOC101959358: involved in, ISS
- Rhoc: involved in, ISS
- RHOA: involved in, ISS

Organism: Ictidomys tridecemlineatus
